Organism: Homo sapiens
Source: Enrichr library Rummagene signatures
Set type: gene sets mined from supplementary tables of open-access papers
Resource: https://rummagene.com/

Labelled down (30):
CSF2RA, DUT, ELF3, GPX3, HOXA7, IFI44, INA, KRT16, LXN, MAGEB1, MAGEB2, MAGEB4, MAP1B, MCTP1, MECOM, MNS1, NAP1L2, NLRP1, NRP2, OLFM1, PDE3B, PDGFA, SERP1, SLC9A2, SLCO2A1,
STARD8, TP53I11, TRIB2, TSR3, VCAN

Set: PMC5462482-medscimonit-23-2625.nxml--Down-regualted
Study: PMC5462482
